Organism: Homo sapiens
Source: MSigDB 2026.2.Hs, GO biological process

Members (164):
HOXA10, SOX8, SULF1, TBX3, NRIP1, GATA6, RAB13, WNT2B, INHBA, NASP, TNFAIP6, DCANP1, QSOX2, ACE, AMH, MAMLD1, LEP, FSHR, NUP107, SMAD4, ZNF830, BMPR1B, WT1, SOX9, ADAM29,
AKAP8, SMARCC1, HOXB13, CTNNA1, RBMY1B, NPR2, LRP2, BOK, KITLG, ADAM32, SALL1, TCF21, FGFR2, FOXF2, RARA, AR, REN, MKKS, EREG, SRY, PTPN11, PDGFRA, ZFPM2, LSM14B, C18orf63,
RETN, PSAP, NIPBL, ADAM2, DHX37, FGF9, PRPS1L1, RBP4, FER, TEX19, ADAM20, ROBO2, NR0B1, NCOA1, TLR9, INHBB, CCDC182, PRKACG, HOXA13, GJA1, HOXD13, CRIP1, DNAAF11, WNT7A, CEBPB,
CYP19A1, NR5A2, GFRA1, FSHB, ZP3, NPPC, VEGFA, CGA, SRD5A2, LHB, MMP14, PKD1, FLNA, ING2, EIF2B5, MEA1, MMP19, EIF2B4, GLI1, RAC1, RNF38, CBL, FGF8, FOXL2, HSD17B3,
CASP3, GATA1, NOTCH1, UTF1, GNAS, HNF1B, CCND1, HOXA9, CSDE1, TIFAB, WNT4, SLIT2, AKR1C3, NCOA4, SHH, ANG, CITED2, PPP1R9B, TFAP2C, MMP2, HYAL3, ALOX15B, NR5A1, SOD1, ADAM30,
NR2F2, GDF9, ADAM21, PTPRN, CHD7, TACR3, ZFP42, DMRT1, WNT5A, ADGRG1, ADAM15, SRD5A1, SCX, STRA6, KIT, LHX1, ADAM18, SLIT3, INSR, GATA4, HOXA11, BASP1, SIX4, CASP2, AMHR2,
NTRK1, IDH1, SOX15, NEUROG1, PRPS1, GATA3, EIF2B2, INHA, NKX3-1, TGFB2, MSH2, LHCGR, PTCH1, IRX5

Gene list: GOBP_REPRODUCTIVE_SYSTEM_DEVELOPMENT
reproductive system development
Exact source: GO:0061458
